# positive regulation of lipid transport across blood-brain barrier

Organism: Homo sapiens
Source: Gene Ontology annotations
Aspect: biological process
Evidence codes: IDA direct assay

Any process that activates or increases the frequency, rate or extent of lipid transport across blood-brain barrier.

Genes annotated directly (1):
- APOE (apolipoprotein E): involved in, IDA (has input all-cis-docosa-4,7,10,13,16,19-hexaenoic acid) PMID:24345162

Identifier: GO:1903002
Synonyms: positive regulation of lipid transport across blood brain barrier; up regulation of lipid transport across blood brain barrier; up-regulation of lipid transport across blood brain barrier; upregulation of lipid transport across blood brain barrier
Parent terms: is a positive regulation of lipid transport; is a positive regulation of transport across blood-brain barrier; is a regulation of lipid transport across blood-brain barrier
Regulates: positively regulates lipid transport across blood-brain barrier
